Organism: Homo sapiens
Source: ChEA3 tissue library, brain
Content: genes co-expressed with the factor in samples of this tissue

Co-expressed genes (300):
DMRT3, SYNE2, CDON, GLI3, PHIP, BCL11A, CHD7, DCC, SFRP1, H3-3B, HMGA2, CKS2, SINHCAF, AKAP13, TFAP2C, SRSF10, ARRDC3, HMGB2, MID1, CREB5, TOB1, SMC3, LBR, THRAP3, ACVR2B,
FOXG1, NR2E1, BCOR, LCOR, USP3, TGFBR1, PTBP2, NEUROG2, DMRTA2, N4BP2, EEF1A1, HELLS, SLCO5A1, HNRNPA2B1, NONO, MTF2, SOX11, PHF21B, TMSB15A, AGO1, NUSAP1, DRAXIN, ST8SIA2, IGSF9, ARID2,
CD24, RPLP0, HDAC2, TRIM59, EIF4EP1, KRTAP12-2, ZNF462, CASP2, LIX1, G2E3, TRA2A, MPPED2, ZNF738, ZNF286A, PIF1, VEZF1, THUMPD1, NDST4, NFIA, POGLUT1, HMGN2, NHLH1, KDM1A, TUBB, RPS11,
PDK1, ASPM, BACH2, JPT1, AC011043.1, HNRNPA0, SRSF3, LEF1, KLHL28, H3P6, KDM5B, HNRNPR, LHX2, RPL5, ZNF286B, TRIM24, BZW2, AMBN, MSI1, HNRNPA1, FOXN4, ARID1A, MKI67, SETBP1, ATAD5,
MMS22L, PLIN5, KIF23, KIF22, EPHA7, DNAH14, WTAP, NREP, BARD1, ZNF660, RPS15A, RPL35AP31, MLLT10, RFC4, CNOT9, NAP1L1, OR6C6, SKA2, TTC28, RPS3, MARCKSL1P2, IKZF3, MN1, SMC4, XRCC5,
SAXO6, PARD6B, FAT4, SLC5A1, SMARCC1, UBE2T, RBMX, TMPRSS11B, CDC25C, PLAGL1, REST, ZNF618, IVNS1ABP, IRF2BP2, KLHL35, SUPT16H, EZH2, OR4A10P, VANGL2, MTPAP, TMPO, CCDC14, ARHGAP19-SLIT1, OCLN, STIL,
CECR2, BAZ1A, BMS1P4, RBL1, IGF2BP1, EXOSC8, RAD51AP1, CENPK, H3-3A, TRA2B, UBE2C, GJC1, RPL3, ID4, RPL18A, NFIB, PPP6R3, UGT2A1, ZNF677, OTX1, IGF1R, SKIDA1, ACTG1P9, PRG2, KAT6A,
FEZF2, KAT6B, HMGB3, EIF3L, IGF2BP2, TGIF2, HMGB1, NHLH2, MEIS2, CAMP, ZNF292, CCNJ, ZBTB10, ERV3-1, HNRNPC, CRABP1, FDFT1, TMEM236, RPL7, KNTC1, PAX6, ZFTA, DAAM1, PI4KAP1, LHX9,
COLEC11, HCAR1, MAP1B, TIA1, THSD7A, KHDRBS1, BUD31P1, DHX33, SOX9, KIF2C, KCNA7, TUBA1A, CCNB2, RP11-241F15.10, TIMELESS, IGF2BP3, ARK2C, NDC80, ZNF431, HES1, ZNF492, CDIN1, RP11-511I11.2, NINL, HMGN5,
SUMO2, SLX4IP, SRGAP3, CACHD1, FILIP1, NCKAP5, RP11-131J4.12, SSBP2, TCF4, BIRC5, GLYATL1, GPC2, TSPAN6, ZNF714, YTHDF2, GGT6, SIN3A, MFAP2, ZIC2, SERTAD4, MYCN, KNSTRN, CEP135, CKAP2L, TRIM73,
CCDC138, NANOG, RBM39, ZNF532, RP11-646I6.3, ODC1, ZNF626, RP1-276J11.2, MASP1, NIPBL, DUTP2, GOLGA6L9, CEP152, PATZ1, SHISAL2A, BCL10, JARID2, ZC3H10, TTC39C, ZNF516, SRSF7, FFAR2, FOS, TENM4, SRGAP1,
POLE3, POLQ, OTUD6A, TCF23, CLNK, APEX1, CYSLTR2, MIR1915HG, TLE3, PRRG4, SCIN, STMN1, TCF7L1, PDCD4, ATP6V1G1, EFNB2, AGO3, ALG10B, CARD8, TMEM105, KIF4A, FRMD4B, OR1AC1P, AUTS2, NASP

Transcription factor: DACH1 (dachshund family transcription factor 1)
